NR1I2 (nuclear receptor subfamily 1 group I member 2)
Homo sapiens, ChEA3 tissue library, brain

Content: genes co-expressed with the factor in samples of this tissue

Co-expressed genes (300):
KBTBD11-OT1, RPL36AP53, FDX1P1, OLFML1, AC010132.11, RP11-57G22.1, RABEP2, AC007560.1, DEFB108C, MTND1P34, MNMIP1, KLHL2P1, PCNAP3, SUB1P2, CYCSP45, PAX7, SLC35G3, SALL4P6, ALG1L12P, SNX5P1, RP11-598P20.5, SUPT20HL1, ODAD4, AC003006.7, RP11-142C4.4,
TIGD4, ATG4D, PECR, DUXAP5, TAAR8, OR14C36, RP11-474C8.3, MARK2P15, SUMO2P1, PCSK9, SNAI3, CTC-281F24.5, NEURL1B, PRRT4, TSNAXIP1, RPL7P10, RIPPLY1, MRPS10P2, AKNAD1, CH17-184J24.1, ANKRD35, RP11-111F5.2, RPS2P28, RP11-106E7.1, ZNF782,
BUD13, CDT1, LRCH4, CCDC9, SH2D1B, RPL32P31, HMGB1P4, RP11-382M14.1, RP11-665C16.9, RP11-65N13.6, RPL29P12, RP11-666A20.3, RP11-231P20.6, IL23R, PEX39, RP11-89K10.2, RP11-548N1.1, CCNB1IP1, RP11-472I20.6, ANP32D, E2F8, CTC-448F2.3, HOXD8, C1RL, SYT10,
GBA3, MS4A10, KRT18P43, SIRT7, RHOQP3, ST13P5, DUSP9, SNX33, MED1, C11orf24, WNT10B, ZNF157, LILRA4, DECR2, FRG2C, IFNL3P1, AC011380.8, CLIC4P3, PPP1R3D, SLC26A9, NPM1P52, AC074141.1, FAM90A1, UBE2SP1, TMEM191C,
MRPL40, DPP4, LRRC26, PDILT, CCT5P2, ZNF324B, MTATP8P2, PGAP3, RPL36P2, BX842568.1, CLCN2, TEDC2, ATP6V1B1, RAB43, HAUS4, MCM4, CLCN1, C6orf47, AC006335.11, HNRNPA1P57, MGST2, FREM1, TCFL5, PRRC1, SETP17,
RPL23P11, TMEM79, FAP, USP17L14P, WHRN, AVEN, CTD-2574D22.6, TMEM86A, RPL23AP59, RCN1P2, USP17L13, HSP90AA5P, SAP18P2, NECTIN1, CFAP119, POLD1, HOXA4, USP24, RP11-51F16.8, PTX3, ECHDC1, ERICH4, SDR16C6P, LSM3P3, SPEF1,
OR52H2P, RP11-627K11.1, RP3-347M6.1, GSC2, DNAJB8, KCTD5, DNAJC25, MKKS, KLF4P1, CDH3, SDHAF2, UBE3AP2, S100A14, PTPN2P2, RWDD4P1, ZNF41, BTG3, RALGDS, ZNF780B, KRT14, BCLAF1P1, KRT16, AP000797.2, C17orf67, PRR14,
TNFSF4, PMS1, CALML3, RAB6D, KHK, ABHD17AP6, TUNAR, PKP1, HOXB4, TNFSF9, C6orf58, SUDS3, TRPV4, RPL6, ZNF101, SDHC, AL592183.1, MARK3, CNOT3, HNRNPA3P10, RAD23BP1, DHX40P1, NUDT17, IGF2BP1, MAP1LC3B2,
MED26, TBC1D3G, RP11-266L9.4, PPIF, POLB, PABPC1L, WDR90, SEMA3A, PAGE2, RP11-321N4.5, CTC-539A10.7, NEUROG3, RPL12P35, HOXD4, EEF1A1P38, RP11-449H3.3, NRBP1, TRIM11, YBX1P1, TEPSIN, LRP5L, NCBP2AS2, ASNSD1, FAM181B, EPOP,
ACKR4, TMEM131, MED22, PYCR2, IL27, SLX4, ST13P4, GOLGA2P3Y, PHB1P2, TBC1D3H, RP11-467J12.2, DEGS1, ABHD17AP4, ARMC10P1, STX18, HNRNPM, NME4, QSOX2, BRD7, GLI1, PIK3CG, UQCRH, ZNF398, RPL5P10, FBXL6,
RAB39A, TBCAP1, CNPY2, PCDH8, RPL13P12, PRDM16, RP11-488L18.3, RCC2, STPG2, BMP6, COPRS, CEP131, CLPTM1L, VN1R87P, NRARP, NLRP7, ATAD2, SERF1B, SIX4, DCPS, INS-IGF2, GEMIN8P4, AFG3L2, GIMAP1, MGAT4C,
RP11-190C22.1, C11orf71, CCNE1, CALML5, NALF2, FATE1, RP5-988G15.1, RP11-430L17.1, FXN, SAMM50, TMEM52, RP11-561C5.4, RPL21P110, TXNP1, BLTP2, GTF2H3, RPSAP9, IMPA2, C19orf47, CISD3, ARRDC5, SEC11C, TTC29, SYF2, RPS4XP14
